potassium ion transmembrane transport
Candida dubliniensis CD36, Gene Ontology annotations

A process in which a potassium ion is transported from one side of a membrane to the other.

Identifier: GO:0071805
Synonyms: potassium ion membrane transport
Parent terms: is a potassium ion transport; is a monoatomic cation transmembrane transport
Child terms with annotated genes: potassium ion export across plasma membrane (1); potassium ion import across plasma membrane (1)
Aspect: biological process
Evidence codes: IEA electronic annotation

Genes annotated directly (3):
- HAK1 (Hak1p): acts upstream of or within, IEA
- TOK1 (Tok1p): acts upstream of or within, IEA
- TRK1 (Trk1p): acts upstream of or within, IEA

Further genes annotated to more specific terms (1):
- ENA2 (Na(+)-exporting P-type ATPase)
